# head morphology variant WBPhenotype:0000071

Organism: Caenorhabditis elegans
Source: WormEnrichr library Phenotypes WormBase 2018
Set type: genes associated with a phenotype

Genes (23):
aps-2 ascc-1 ceh-32 cwn-2 dpy-23 let-19 mal-4 mor-1 mor-2 osm-11 pigv-1 ref-1 sli-1 sma-1 sma-8 sptf-3 sptl-1 vab-1 vab-10 vab-2 vab-3 vab-5 wrn-1
